# Eosinophilia

Organism: Homo sapiens
Source: Enrichr library DisGeNET
Set type: genes associated with a disease
Resource: https://www.disgenet.org

Genes (185):
ISG20 MYD88 DTD1 IL1A MBL3P SELENBP1 IL2 TP63 PTGDR2 SHARPIN GATA3 IL1B FKBP4 MYH11 PTGS2 FLT3 IFNA13 SHBG KIT CCDC88C FOXP3 CXCL10 IL5 LYST CCHCR1
TLR4 IFNGR1 PDGFRB MMP1 IRF7 S100A12 CD4 TLR2 FKBP5 ITGAM IFNG CD247 FEV HTC2 CCL5 IL33 IL17F STAT3 IL11 TRAF4 NFE2L2 CTNNBL1 CHIC2 PCM1 DOCK8
IL4 ANPEP IL10 CCL13 SLC27A4 RBM8A DCLRE1C BCR COX8A IL15 CCR1 FLVCR2 MIR223 TNFRSF10C LTBR PARP1 ICOSLG NFATC2 BDNF RAG2 IL18 HLA-B GATA2 PTGDS CHD7
IL7R TRIP11 ADA JAK2 ETV6 IGHE SPP1 TRBV20OR9-2 LTB4R2 ATP4A TP53BP1 AR VDR ADAM17 HPGDS IL15RA CASP10 IL2RG LOC102723996 SH2B3 EIF4EBP1 FLNC RAG1 SLC29A2 FGFR1
MYH9 IL6 MYB CD300LF MIR21 CD2 CEP85L QPCT MAP2K3 FIP1L1 IFNB1 CRLF2 OR10A4 CSF3 RARS1 ABL1 IL3 GATA1 CCL17 TNC IL25 TNFSF4 FASLG CCL11 IKBKG
ELANE IFNA1 GOLGB1 BCL2 MYDGF AOC1 ITGB7 CAPN3 CSF2 CCL26 CTLA4 RMRP IRF3 CPOX FN1 IL9 CD80 RNASE3 MBL2 IL33R LGALS9 RRBP1 CCL3 SFTPA2 CXCL8
HMGB1 IL17A IKZF2 FANCB IL13 TGFB1 RNU4ATAC IL2RA LAMC2 ETNK1 NUMA1 NR3C1 LIG4 DBNL TNFSF14 TNF SLC3A2 PDGFRA STAT6 IL5RA EXTL3 COX5A IFNA2 FAS IGH
WT1 CCL24 PTGDR WDR36 CD86 CEL AHR CCR3 THY1 ATP12A
